PMC3348545-NIHMS263168-supplement-3.pdf-47-ZNF326 ZNF326
Homo sapiens, Enrichr library Rummagene transcription factors

Study: PMC3348545
Set type: gene sets mined from supplementary tables of open-access papers
Resource: https://rummagene.com/

Genes (48):
ABCA4 ABCD3 AGL ALG14 ARHGAP29 BARHL2 BCAR3 BRDT BTBD8 CCDC18 CDC14A CDC7 CNN3 DBT DIPK1A DNTTIP2 DPYD DR1 EPHX4 EVI5 F3 FNBP1L FRRS1 GCLM GFI1
GLMN HFM1 LRRC39 MTF2 PALMD PLPPR4 PLPPR5 PTBP2 RPAP2 RPL5 RTCA RWDD3 SASS6 SLC35A3 SLC44A3 SLC71A1 SNX7 TGFBR3 TLCD4 TMED5 TRMT13 ZNF326 ZNF644
